microRNA set: Fzd4
Species: Mus musculus
Database: miEAA, NPInter mature

microRNAs (8):
mmu-miR-346-5p, mmu-miR-1192, mmu-miR-543-3p, mmu-miR-377-3p, mmu-miR-1955-5p, mmu-miR-224-5p, mmu-miR-150-3p, mmu-miR-495-3p
